Organism: Homo sapiens
Source: singleCellBase
Tissue: Lung

Markers, PMID 32692579 (1):
AZGP1

Markers, PMID 32692579 (7):
AC020656.1, AZGP1, LYZ, PIP, PRB4, PRR4, ZG16B

Cell type: Sertoli cells, Lung
Papers: Single cell reconstruction of Human basal cell diversity in normal and IPF lung
